# Regulation of cytoskeletal remodeling and cell spreading by IPP complex components

Organism: Homo sapiens
Source: miEAA, miRPathDB Reactome mature

microRNAs (1):
hsa-miR-5693
